Organism: Homo sapiens
Source: miEAA, miRTarBase mature

microRNAs (8):
- hsa-miR-16-5p
- hsa-miR-26b-5p
- hsa-miR-296-3p
- hsa-miR-31-5p
- hsa-miR-320a-3p
- hsa-miR-625-5p
- hsa-miR-744-5p
- hsa-miR-98-5p

microRNA set: HIST1H2BC
